# autosomal recessive intellectual developmental disorder 81

Organism: Homo sapiens
Source: Rat Genome Database disease ontology annotations
Evidence codes: IAGP association of genotype and phenotype

An autosomal recessive intellectual developmental disorder that is characterized by a variable neurobehavioral and neuromuscular phenotype and that has material basis in homozygous or compound heterozygous mutation in the ASCC3 gene on chromosome 6q16.3.

Genes annotated directly (1):
- ASCC3 (activating signal cointegrator 1 complex subunit 3): IAGP from ClinVar; IAGP from OMIM; IAGP from ClinVar PMID:25741868

Identifier: DOID:0061386
Synonyms: ASCC3-associated disorder; MRT81
Parent terms: is a autosomal recessive intellectual developmental disorder
